Abnormal retinal arterial/arteriolar morphology
Homo sapiens, Human Phenotype Ontology gene annotations

Any deviation from the normal structure of the retinal artery or arterioles.

Identifier: HP:0000630
Synonyms: Abnormal retinal arteriole morphology; Abnormal retinal artery morphology; Abnormality of retinal arteries; Retinal arterial abnormality; Retinal arteriolar abnormality
Parent terms: is a Abnormal retinal vascular morphology; is a Abnormal systemic arterial morphology; is a Abnormal head blood vessel morphology
Child terms with annotated genes: Retinal arterial tortuosity (13); Retinal arteriolar tortuosity (33); Retinal arteriolar occlusion (2); Focal retinal arteriolar constriction (8); Cherry red spot of the macula (12); Retinal arterial occlusion (4); Retinal arteriolar macroaneurysms (1)

Genes with this phenotype in their diseases (2):
- ABCC6 (ATP binding cassette subfamily C member 6): Generalized arterial calcification of infancy (ORPHA:51608, occasional)
- ENPP1 (ectonucleotide pyrophosphatase/phosphodiesterase 1): Generalized arterial calcification of infancy (ORPHA:51608, occasional)

Further genes annotated to more specific terms (70):
NEK1 MT-ND6 FKBP6 RREB1 MLXIPL HEXA SELENOI NCF1 GTF2I MT-ND5 CYP1B1 MT-ATP6 TULP1 MT-ND1 GTF2IRD1 SEC24C MT-ND4 GTF2IRD2 CLIP2 RFC2 RPGRIP1 COMT GP1BB TBL2 COL4A3
MT-CO3 MYOC BUD23 VPS37D CTSA METTL27 COL4A1 MT-ND2 STX1A FZD4 BAZ1B GALC COL4A5 SMPD1 IDH3G ARVCF TMEM270 COL4A4 YME1L1 MT-CYB UFD1 LRP5 HBB NEU1 LIMK1
TBX1 GM2A GLB1 MT-ND4L ESAM EIF4H HEXB DNAJC30 F12 PSAP EFEMP1 IGFBP7 BEST1 DARS1 ELN PRPF3 HIRA JMJD1C NDP ASAH1
